# pICln-Sm protein complex (GO:0034715)

Organism: Homo sapiens
Source: miEAA, GO Annotations indirect mature

microRNAs (226):
hsa-let-7b-5p hsa-let-7d-3p hsa-miR-1205 hsa-miR-1206 hsa-miR-124-3p hsa-miR-1245b-5p hsa-miR-1247-3p hsa-miR-1262 hsa-miR-1273h-5p hsa-miR-1281 hsa-miR-1285-3p hsa-miR-1295b-3p hsa-miR-1304-3p hsa-miR-1306-5p hsa-miR-1307-3p hsa-miR-1343-3p hsa-miR-137-3p hsa-miR-142-5p hsa-miR-148b-3p hsa-miR-149-3p hsa-miR-149-5p hsa-miR-16-5p hsa-miR-1827 hsa-miR-183-3p hsa-miR-183-5p
hsa-miR-1908-3p hsa-miR-190a-3p hsa-miR-1910-3p hsa-miR-192-5p hsa-miR-193b-3p hsa-miR-196a-3p hsa-miR-196a-5p hsa-miR-2053 hsa-miR-215-5p hsa-miR-218-5p hsa-miR-23a-5p hsa-miR-23b-5p hsa-miR-24-1-5p hsa-miR-24-2-5p hsa-miR-24-3p hsa-miR-2467-3p hsa-miR-25-3p hsa-miR-26b-5p hsa-miR-2861 hsa-miR-296-3p hsa-miR-30b-3p hsa-miR-30c-1-3p hsa-miR-30c-2-3p hsa-miR-3120-3p hsa-miR-3122
hsa-miR-3142 hsa-miR-3148 hsa-miR-3155a hsa-miR-3155b hsa-miR-3165 hsa-miR-3187-5p hsa-miR-3190-3p hsa-miR-32-5p hsa-miR-320a-3p hsa-miR-330-3p hsa-miR-337-3p hsa-miR-340-5p hsa-miR-3612 hsa-miR-363-3p hsa-miR-3665 hsa-miR-367-3p hsa-miR-3689a-3p hsa-miR-3689b-3p hsa-miR-3689c hsa-miR-3714 hsa-miR-377-5p hsa-miR-383-3p hsa-miR-3911 hsa-miR-3913-5p hsa-miR-3929
hsa-miR-410-3p hsa-miR-424-3p hsa-miR-4257 hsa-miR-4284 hsa-miR-4318 hsa-miR-4330 hsa-miR-4418 hsa-miR-4422 hsa-miR-4432 hsa-miR-4434 hsa-miR-4452 hsa-miR-4456 hsa-miR-4470 hsa-miR-4478 hsa-miR-4485-5p hsa-miR-450a-1-3p hsa-miR-4516 hsa-miR-4531 hsa-miR-4537 hsa-miR-454-5p hsa-miR-455-3p hsa-miR-4638-5p hsa-miR-4649-3p hsa-miR-4659a-5p hsa-miR-4659b-5p
hsa-miR-4665-3p hsa-miR-4668-5p hsa-miR-4676-5p hsa-miR-4680-5p hsa-miR-4685-5p hsa-miR-4699-3p hsa-miR-4701-3p hsa-miR-4722-5p hsa-miR-4728-5p hsa-miR-4736 hsa-miR-4738-3p hsa-miR-4743-5p hsa-miR-4761-5p hsa-miR-4766-5p hsa-miR-4767 hsa-miR-4768-3p hsa-miR-4772-3p hsa-miR-4776-3p hsa-miR-4793-3p hsa-miR-484 hsa-miR-485-5p hsa-miR-490-3p hsa-miR-498-5p hsa-miR-5001-3p hsa-miR-500a-3p
hsa-miR-500a-5p hsa-miR-501-3p hsa-miR-5011-5p hsa-miR-502-3p hsa-miR-508-5p hsa-miR-509-3-5p hsa-miR-509-5p hsa-miR-5186 hsa-miR-5189-5p hsa-miR-541-3p hsa-miR-548aj-5p hsa-miR-548c-3p hsa-miR-548e-5p hsa-miR-548f-5p hsa-miR-548g-5p hsa-miR-548x-5p hsa-miR-551b-5p hsa-miR-5571-5p hsa-miR-5590-3p hsa-miR-5590-5p hsa-miR-5703 hsa-miR-575 hsa-miR-576-3p hsa-miR-6077 hsa-miR-6086
hsa-miR-6089 hsa-miR-612 hsa-miR-6124 hsa-miR-615-3p hsa-miR-642a-3p hsa-miR-642b-3p hsa-miR-643 hsa-miR-649 hsa-miR-6499-3p hsa-miR-650 hsa-miR-6511a-5p hsa-miR-6511b-5p hsa-miR-6512-3p hsa-miR-6513-5p hsa-miR-6516-5p hsa-miR-654-5p hsa-miR-660-3p hsa-miR-661 hsa-miR-665 hsa-miR-6720-5p hsa-miR-6721-5p hsa-miR-6735-3p hsa-miR-6736-5p hsa-miR-6741-3p hsa-miR-6742-3p
hsa-miR-6746-5p hsa-miR-6749-5p hsa-miR-6758-5p hsa-miR-6771-5p hsa-miR-6774-5p hsa-miR-6778-3p hsa-miR-6779-5p hsa-miR-6780a-5p hsa-miR-6783-3p hsa-miR-6785-5p hsa-miR-6788-5p hsa-miR-6791-3p hsa-miR-6799-5p hsa-miR-6807-5p hsa-miR-6808-5p hsa-miR-6811-5p hsa-miR-6823-5p hsa-miR-6829-3p hsa-miR-6830-5p hsa-miR-6833-5p hsa-miR-6836-3p hsa-miR-6837-5p hsa-miR-6849-3p hsa-miR-6852-5p hsa-miR-6856-5p
hsa-miR-6858-3p hsa-miR-6860 hsa-miR-6883-3p hsa-miR-6883-5p hsa-miR-6884-5p hsa-miR-6890-3p hsa-miR-6893-5p hsa-miR-7106-5p hsa-miR-7113-5p hsa-miR-7114-5p hsa-miR-7160-5p hsa-miR-766-3p hsa-miR-766-5p hsa-miR-7703 hsa-miR-7847-3p hsa-miR-7977 hsa-miR-802 hsa-miR-8064 hsa-miR-8065 hsa-miR-8080 hsa-miR-877-3p hsa-miR-887-5p hsa-miR-92a-3p hsa-miR-92b-3p hsa-miR-939-3p
hsa-miR-940
